Organism: Homo sapiens
Source: Probes & Drugs

Targets (10):
- EGFR (epidermal growth factor receptor): biochemical pActivity 6.41
- FGFR1 (fibroblast growth factor receptor 1): biochemical pActivity 6.03
- STAT5A (signal transducer and activator of transcription 5A): cellular pActivity 8.3
- PDGFRA (platelet derived growth factor receptor alpha): biochemical pActivity 5.84
- PDGFRB (platelet derived growth factor receptor beta): biochemical pActivity 5.84
- ACVR1 (activin A receptor type 1): biochemical pActivity 6.0
- KIT (KIT proto-oncogene, receptor tyrosine kinase): biochemical pActivity 8.4
- ABL1 (ABL proto-oncogene 1, non-receptor tyrosine kinase): biochemical pActivity 8.55
- SRC (SRC proto-oncogene, non-receptor tyrosine kinase): biochemical pActivity 7.78
- PKMYT1 (protein kinase, membrane associated tyrosine/threonine 1): biochemical pActivity 5.87; cellular pActivity 7.47

Compound: PD180970
